Organism: Candida tropicalis MYA-3404
Source: Gene Ontology annotations
Aspect: biological process
Evidence codes: IEA electronic annotation

Genes annotated directly (1):
- HGT10 (glucose-inactivated glycerol proton symporter): acts upstream of or within, IEA

GO term: glycerol transmembrane transport
The directed movement of glycerol across a membrane. Glycerol is 1,2,3-propanetriol, a sweet, hygroscopic, viscous liquid, widely distributed in nature as a constituent of many lipids.
Identifier: GO:0015793
Parent terms: is a polyol transmembrane transport; is a carbohydrate transmembrane transport
